Relations of Homo sapiens BATF in curated interaction databases, through Pathway Commons

BATF interacts with ATF2 (BIND/IntAct/BioGRID) [PMID 12805554, 23661758]; ATF3 (IntAct/BioGRID) [PMID 23661758]; ATF4 (BIND/IntAct/BioGRID) [PMID 12805554, 20102225, 23661758]; ATF5 (BIND/IntAct) [PMID 12805554, 20102225]; BACH1 (IntAct) [PMID 20102225]; BATF3 (BIND/IntAct/BioGRID) [PMID 12805554, 23661758]; CEBPA (BIND/IntAct/BioGRID) [PMID 12805554, 20102225, 23661758]; CEBPB (BIND/IntAct) [PMID 12805554, 20102225]; CEBPD (BIND/IntAct) [PMID 12805554, 20102225]; CEBPE (BIND/IntAct/BioGRID) [PMID 12805554, 23661758]; CEBPG (BIND/IntAct/BioGRID) [PMID 12805554, 20102225, 23661758]; COX8A (IntAct/BioGRID) [PMID 32296183]; CREB5 (BIND) [PMID 12805554]; DBP (BIND/IntAct/BioGRID) [PMID 12805554, 23661758]; DDIT3 (BIND/IntAct/DIP/BioGRID/HPRD) [PMID 12805554, 16189514, 18330356, 20102225, 23661758, 27107012]; DMWD (IntAct) [PMID 32814053]; EPAS1 (BioGRID) [PMID 23661758]; FGFR3 (IntAct) [PMID 32814053]; FOS (HPRD) [PMID 8570175]; GARS1 (IntAct) [PMID 32814053]; GLE1 (IntAct) [PMID 32814053]; GOPC (IntAct/BioGRID) [PMID 25416956]; GSN (IntAct) [PMID 32814053]; HLF (BIND/IntAct) [PMID 12805554, 20102225, 23661758]; HTT (IntAct) [PMID 32814053].
BATF interacts with IFI35 (BioGRID/HPRD) [PMID 8954125]; IRF4 (IntAct/BioGRID) [PMID 20211142]; JUN (BIND/IntAct/BioGRID/HPRD) [PMID 8570175, 12805554, 20102225, 23661758]; JUNB (BIND/IntAct/BioGRID/HPRD) [PMID 8570175, 8954125, 12805554, 18692475, 20102225, 21516116 and 7 more]; JUND (BIND/IntAct/HPRD) [PMID 8570175, 12805554, 20102225]; KDM1A (IntAct/BioGRID) [PMID 23455924]; KIF1B (IntAct) [PMID 32814053]; MEN1 (BioGRID) [PMID 23508102]; NFE2L1 (IntAct) [PMID 20102225]; NFIL3 (BIND/IntAct/BioGRID) [PMID 12805554, 23661758]; PEX1 (IntAct) [PMID 32814053]; PRPS1 (IntAct) [PMID 32814053]; ROCK2 (IntAct) [PMID 30413785]; SNAPC5 (IntAct/BioGRID/HPRD) [PMID 16189514]; SPRED1 (IntAct) [PMID 32814053]; STAT3 (IntAct) [PMID 30413785]; TEF (BIND) [PMID 12805554]; WFS1 (IntAct) [PMID 32814053].
BATF is in a complex with ATF2 (IntAct) [PMID 14681455, 23661758, 28186491, 31799611]; ATF3 (IntAct) [PMID 14681455, 23661758, 28186491, 32922364]; ATF4 (IntAct) [PMID 14681455, 23661758, 28186491, 28566324]; ATF5 (IntAct) [PMID 14681455, 20102225, 23661758, 28186491]; BACH1 (IntAct) [PMID 14681455, 20102225, 23661758, 28186491]; BATF3 (IntAct) [PMID 14681455, 23661758, 28186491]; CEBPA (IntAct) [PMID 14681455, 23661758, 28186491]; CEBPB (IntAct) [PMID 14681455, 20102225, 23661758, 28186491]; CEBPD (IntAct) [PMID 14681455, 20102225, 23661758, 28186491]; CEBPE (IntAct) [PMID 14681455, 23661758, 28186491]; CEBPG (IntAct) [PMID 14681455, 23661758, 28186491]; DBP (IntAct) [PMID 14681455, 23661758, 28186491]; DDIT3 (IntAct) [PMID 14681455, 23661758, 28186491]; HLF (IntAct) [PMID 14681455, 23661758, 28186491]; JUN (IntAct) [PMID 14681455, 23661758, 28186491, 29234109]; JUNB (IntAct) [PMID 14681455, 23661758, 28186491, 29234109]; JUND (IntAct) [PMID 14681455, 20102225, 23661758, 28186491]; NFIL3 (IntAct) [PMID 14681455, 23661758, 28186491].